# IL6ST

Organism: Homo sapiens
Source: miEAA, miRTarBase mature

microRNAs (95):
- hsa-miR-559
- hsa-miR-4804-3p
- hsa-miR-367-3p
- hsa-miR-6820-3p
- hsa-miR-329-3p
- hsa-miR-449b-3p
- hsa-miR-548b-5p
- hsa-miR-548ay-5p
- hsa-miR-4778-5p
- hsa-miR-603
- hsa-miR-4766-3p
- hsa-miR-548ar-5p
- hsa-miR-20b-3p
- hsa-miR-190b-5p
- hsa-miR-4789-5p
- hsa-miR-3942-5p
- hsa-miR-4703-5p
- hsa-miR-3908
- hsa-miR-8054
- hsa-miR-548ak
- hsa-miR-548av-5p
- hsa-miR-335-5p
- hsa-miR-4473
- hsa-miR-6073
- hsa-miR-6507-3p
- hsa-miR-590-3p
- hsa-miR-5706
- hsa-miR-548h-5p
- hsa-miR-3941
- hsa-miR-548aq-5p
- hsa-miR-548ap-5p
- hsa-miR-190a-5p
- hsa-miR-362-3p
- hsa-miR-4720-3p
- hsa-miR-4328
- hsa-miR-615-3p
- hsa-miR-4272
- hsa-miR-511-3p
- hsa-miR-3118
- hsa-miR-4252
- hsa-miR-7852-3p
- hsa-miR-223-3p
- hsa-miR-548au-5p
- hsa-miR-548k
- hsa-miR-223-5p
- hsa-miR-1277-5p
- hsa-miR-2355-3p
- hsa-miR-92b-3p
- hsa-miR-215-5p
- hsa-miR-92a-3p
- hsa-miR-5589-3p
- hsa-miR-548c-5p
- hsa-miR-3924
- hsa-miR-548o-5p
- hsa-miR-190a-3p
- hsa-miR-548a-5p
- hsa-miR-892a
- hsa-miR-520f-3p
- hsa-miR-192-5p
- hsa-miR-548l
- hsa-miR-548ab
- hsa-miR-4501
- hsa-miR-548w
- hsa-miR-8485
- hsa-miR-548y
- hsa-miR-676-3p
- hsa-miR-3164
- hsa-miR-134-5p
- hsa-miR-3137
- hsa-miR-25-3p
- hsa-miR-142-3p
- hsa-miR-4782-5p
- hsa-miR-3177-5p
- hsa-miR-548bb-5p
- hsa-miR-4650-3p
- hsa-miR-4661-5p
- hsa-miR-516b-5p
- hsa-miR-4729
- hsa-miR-548am-5p
- hsa-miR-302c-3p
- hsa-miR-488-5p
- hsa-miR-548ae-5p
- hsa-miR-548j-5p
- hsa-miR-6867-5p
- hsa-miR-363-3p
- hsa-miR-548p
- hsa-miR-548i
- hsa-miR-548ad-5p
- hsa-miR-512-3p
- hsa-miR-5011-5p
- hsa-miR-548as-5p
- hsa-miR-6074
- hsa-miR-548d-5p
- hsa-miR-32-5p
- hsa-miR-1303
